Organism: Mus musculus
Source: Gene Ontology annotations
Aspect: biological process
Evidence codes: IBA biological aspect of ancestor; IDA direct assay; IEA electronic annotation; IGI genetic interaction; IMP mutant phenotype; ISO sequence orthology; ISS sequence or structural similarity

Genes annotated directly (8):
- Adcy9 (adenylate cyclase 9): involved in, ISS; IEA; ISO
- Adra2a (adrenergic receptor, alpha 2a): involved in, IBA; IEA; ISO
- Adrb1 (adrenergic receptor, beta 1): involved in, ISS; IBA; IEA; ISO
- Adrb2 (adrenergic receptor, beta 2): involved in, IMP PMID:18056263; IGI with ComplexPortal:CPX-1070, UniProtKB:P07550 (part of cellular response to amyloid-beta) PMID:20395454; ISS; IBA; 2 more
- Adrb3 (adrenergic receptor, beta 3): involved in, IDA PMID:17032647; ISS; IBA; ISO; 1 more
- Gnas (GNAS complex locus): involved in, ISO; ISS
- Pln (phospholamban): acts upstream of or within, IMP (part of heart process) PMID:10471356
- Rapgef2 (Rap guanine nucleotide exchange factor (GEF) 2): involved in, ISS; IEA; ISO

Genes annotated directly: involved in, IBA (5):
- Drd5 (dopamine receptor D5)
- Gpr101 (G protein-coupled receptor 101)
- Adra1b (adrenergic receptor, alpha 1b)
- Adra1d (adrenergic receptor, alpha 1d)
- Adra1a (adrenergic receptor, alpha 1a)

GO term: adenylate cyclase-activating adrenergic receptor signaling pathway
An adenylate cyclase-activating G protein-coupled receptor signaling pathway initiated by a ligand binding to an adrenergic receptor on the surface of the target cell, and ending with the regulation of a downstream cellular process.
Identifier: GO:0071880
Synonyms: activation of adenylate cyclase activity by adrenergic receptor signalling pathway; adrenergic receptor, adenylate cyclase activating pathway; adrenergic receptor, adenylyl cyclase activating pathway
Parent terms: is a adenylate cyclase-activating G protein-coupled receptor signaling pathway; is a adrenergic receptor signaling pathway
